Organism: Homo sapiens
Source: Harmonizome dataset HPO Gene-Disease Associations
Set type: phenotype
Association: gene-phenotype associations by mapping disease genes to disease phenotypes
Measurement: association by data aggregation

Genes (68):
ACTB AIMP1 AKT1 ATRX B3GALT6 BMP1 CBS CCN6 CHST3 CLIC2 COL2A1 CRLF1 CTDP1 DNA2 EGR2 ERCC1 ERCC2 ERCC6 FBN1 FBN2 FKBP14 FLNA GDAP1 GNPTAB HGSNAT
HMGB3 HRAS HSPG2 IKBKG KRAS LAMA2 LMNA LRP5 MAPT MGAT2 MMP2 MPZ MVK MYH3 NAA10 NOTCH2 PAPSS2 PEX7 PIEZO2 PMP22 PRX PTCH1 PTCH2 PTPN11 RAB18
RAB3GAP1 RBM28 RECQL4 RYR1 SBF2 SLC26A2 SLC52A2 SMS SOX9 SPART STAC3 SUFU TCTN3 TMEM165 TPM2 TRPV4 TTI2 ZMPSTE24

Gene set: kyphoscoliosis
An abnormal curvature of the spine in both a coronal (lateral) and sagittal (back-to-front) plane. (Human Phenotype Ontology, HP_0002751)
Link: http://compbio.charite.de/hpoweb/showterm?id=HP:0002751
